# phosphoribosyltransferase

Organism: Homo sapiens
Source: Harmonizome dataset GeneRIF Biological Term Annotations
Set type: biological term
Association: gene-biological term associations from literature-supported statements describing functions of genes
Measurement: association by literature curation

Genes (12):
APRT, DPYD, HPRT1, IL1B, NAMPT, NAPRT, PTGS2, SIRT1, TP53, TYMS, UMPS, UPRT
